Human gammaherpesvirus 4 glycoprotein L precursor (gene: BKRF2)
Homo sapiens, Enrichr library Virus-Host PPI P-HIPSTer 2020

Set type: human proteins that interact, or are predicted to interact, with a virus or viral protein
Resource: http://phipster.org/

Genes (33):
APP ARHGEF11 ARHGEF4 ATM BAG3 CD8A CTNNB1 DIAPH1 ENAH EP300 ESR1 EVL EZR FASLG FN1 GRB2 GSK3B HSPA4 PDE4D PFAS PSMD1 RAD23B SRC SRPK2 STAT1
STAT3 TP53 TRIM28 VARS1 VCAM1 WASF1 YLPM1 YWHAQ
